Organism: Homo sapiens
Source: Harmonizome dataset HumanCyc Pathways
Set type: pathway
Association: protein-pathway associations from curated pathways
Measurement: association by literature curation

Genes (8):
- BCKDHA (branched chain keto acid dehydrogenase E1 subunit alpha)
- BCKDHB (branched chain keto acid dehydrogenase E1 subunit beta)
- DBT (dihydrolipoamide branched chain transacylase E2)
- DLD (dihydrolipoamide dehydrogenase)
- MCEE (methylmalonyl-CoA epimerase)
- MMUT (methylmalonyl-CoA mutase)
- PCCA (propionyl-CoA carboxylase subunit alpha)
- PCCB (propionyl-CoA carboxylase subunit beta)

Gene list: 2-oxobutanoate degradation
Link: http://humancyc.org/HUMAN/NEW-IMAGE?type=PATHWAY&object=PWY-5130
